Organism: Homo sapiens
Source: Rat Genome Database disease ontology annotations
Evidence codes: EXP inferred from experiment; IAGP association of genotype and phenotype

Genes annotated directly (19):
- AARS2 (alanyl-tRNA synthetase 2, mitochondrial): IAGP from ClinVar PMID:25741868
- ARFGEF1 (ARF guanine nucleotide exchange factor 1): IAGP from ClinVar PMID:25741868
- ARSA (arylsulfatase A): IAGP from ClinVar PMID:11777924
- BCL11A (BCL11 transcription factor A): EXP from CTD PMID:27120335
- BRAT1 (BRCA1 associated ATM activator 1): IAGP from ClinVar PMID:22279524
- CACNA1H (calcium voltage-gated channel subunit alpha1 H): IAGP from ClinVar PMID:25741868
- CHRNB1 (cholinergic receptor nicotinic beta 1 subunit): IAGP from ClinVar PMID:17576681
- CUL4B (cullin 4B): IAGP from ClinVar; IAGP from ClinVar PMID:17236139
- EBF3 (EBF transcription factor 3): IAGP from ClinVar PMID:25741868
- FOXP2 (forkhead box P2): EXP from CTD PMID:17033973; IAGP from ClinVar PMID:11586359; IAGP from ClinVar PMID:25741868
- HGSNAT (heparan-alpha-glucosaminide N-acetyltransferase): IAGP from ClinVar PMID:25741868
- IQSEC2 (IQ motif and Sec7 domain ArfGEF 2): IAGP from ClinVar PMID:25741868
- KAT6A (lysine acetyltransferase 6A): IAGP from ClinVar PMID:17374998
- KIF13A (kinesin family member 13A): IAGP from ClinVar PMID:25741868
- NONO (non-POU domain containing octamer binding): IAGP from ClinVar PMID:25741868
- PSEN1 (presenilin 1): IAGP from ClinVar PMID:10441572
- SURF1 (SURF1 cytochrome c oxidase assembly factor): IAGP from ClinVar PMID:10443880
- TTC19 (tetratricopeptide repeat domain 19): IAGP from ClinVar PMID:25741868
- YWHAZ (tyrosine 3-monooxygenase/tryptophan 5-monooxygenase activation protein zeta): IAGP from ClinVar PMID:25741868

Genes annotated directly: IAGP from ClinVar (5):
HERC1, CUX1, ANKRD11, CHD8, MRTFB

Further genes annotated to more specific terms (15):
APOE, APTX, CDH18, ERCC4, GRIN2A, PIK3R5, PNKP, POLR2A, SETX, SMG9, SRPX2, SUFU, TRPV4, TUBA1A, ZC4H2

Disease: apraxia
An agnosia that is a loss of the ability to map out physical actions in order to repeat them in functional activities.
Identifier: DOID:0060135
Synonyms: apraxia of phonation; apraxias; articulatory apraxia; Articulatory Dyspraxia; articulatory dyspraxias; CAS
Parent terms: is a agnosia; is a Psychomotor Disorders
Child terms with annotated genes: early-onset ataxia with oculomotor apraxia and hypoalbuminemia (3); spinocerebellar ataxia with axonal neuropathy 2 (2); ataxia-oculomotor apraxia 3 (1); Wieacker-Wolff syndrome (1); ocular motor apraxia, Cogan type (1); ataxia-oculomotor apraxia 4 (1); speech-language disorder-1 (3); gait apraxia (2); Alzheimer's Disease, Familial, 3, with Spastic Paraparesis and Apraxia (2); NEURODEVELOPMENTAL DISORDER WITH INTENTION TREMOR, PYRAMIDAL SIGNS, DYSPRAXIA, AND OCULAR ANOMALIES (1); Rolandic Epilepsy, Mental Retardation, and Speech Dyspraxia, Autosomal Dominant (1); ROLANDIC EPILEPSY, INTELLECTUAL DISABILITY, AND SPEECH DYSPRAXIA, X-LINKED (1)
